Polysyndactyly trigonocephaly agenesis of corpus callosum
Homo sapiens, Enrichr library Rare Diseases AutoRIF Gene Lists

Set type: genes associated with a disease
Resource: https://amp.pharm.mssm.edu/geneshot/

Genes (10):
- FGFR1 (fibroblast growth factor receptor 1)
- KIF7 (kinesin family member 7)
- SMO (smoothened, frizzled class receptor)
- FGFR3 (fibroblast growth factor receptor 3)
- GLI3 (GLI family zinc finger 3)
- C5 (complement C5)
- L1CAM (L1 cell adhesion molecule)
- FGFR2 (fibroblast growth factor receptor 2)
- C3 (complement C3)
- C6 (complement C6)
